Transcription factor: PLSCR1 (phospholipid scramblase 1)
Species: Homo sapiens
Database: ChEA3 tissue library, pancreas
Content: genes co-expressed with the factor in samples of this tissue

Co-expressed genes (300):
TNFSF10 PSMB8 HERC6 TMEM87B GALNT3 SEL1L3 TAP1 NTN4 TLR3 PTPRK RTP4 UBE2L6 IFIH1 C3 ANXA4 EHF CFTR IFI44 CMPK2 DTX3L SDCBP STS CFB INSIG2 CCRL2
TC2N VAMP8 HNMT PARP4 SPP1 PARP9 DEFB1 IFIT3 SEMG1 OAS2 NR1H4 AKR1C3 ISG15 CRP PDP1 IFNAR1 IFI27 TTC9 NCOA7 SERPINA3 CASP7 HIF1A TAP2 BACE2 PSME1
POF1B GSTA1 HLA-C SDC4 PDGFD TRIM25 SAMD9 SERPINA5 VTCN1 SLFN5 ZHX2 CLDN10 TGFA AOX1 CCL20 SLC43A3 TNFAIP1 NR5A2 ATP8B1 SAA2-SAA4 NEK7 GPRC5B AKR1C2 GSTA2 LRG1
ITGB6 PGCKA1 REG1A RP11-1036E20.7 CCL2 UGT2A3 ADAM9 MAL2 PTGFRN IFI6 CXCL6 TM7SF3 LGALS9B OAS1 REG1B GATM SAV1 DUSP4 GIPC2 BNIP5 AKR1C1 SYPL1 GSTA7P SERPINA4 STEAP4
USP18 ATP1A1 XXBAC-BPG181B23.6 MBOAT1 CTNND1 LRRC61 IL1B NFKBIZ STAT1 APCS CLINT1 DDO TCIM OAS3 SLC4A4 VNN2 FDFT1 AC009237.11 RP11-443P15.2 PLSCR4 SPINK1 RIGI B4GALT5 SLC34A2 ALB
ALDOB LAP3 PARP14 CLDN1 IFI35 PIK3AP1 EXT1 IL32 SLC3A1 CCL28 NIPAL2 GOLM1 TEX36 B2M DDX60L LITAF MTUS1 ERAP1 BICC1 DLST CEACAM7 MMP7 TNIP1 LBP GK
AKAP7 ABHD4 RP11-281P11.1 IFITM1 IFIT1 AC145212.1 ANXA3 SLC44A1 ALDH3A2 TRIM69 MRPL42P4 TRIB2 RPN2 NFE2L2 REG3A ARSH CDS1 TRIM16L PLPBP PAQR5 BST2 DUXAP2 GMPR2 C6orf62 DYNC1I2
MAP4K4 NAMPT NMI NRP1 DUOX2 PSEN1 SERPINB2 C11orf52 ATP13A4 STX19 DCDC2 OPN3 CTD-2514C3.1 LPAR1 TSPAN8 DCBLD2 NCMAP FLT3 CASP4 GBP3 RP4-576H24.5 SLIT2 C1orf116 PPP1R11 DUOXA2
GOLPH3L CD59 UBE2H FGL1 CD2AP RP11-313M3.1 NFKB1 IL1A IFNAR2 LASP1 TNFSF11 MME RDH10 ITPRID2 RALGAPA2 SNX10 SAMHD1 GNG12 MYZAP KRT23 BMAL2 RBM47 TRIM16 SOX7 MX1
STK24 IFI44L ACSL4 BLZF1 SMCO2 ZNF311 TRAM1 OSMR MUC15 CLDN2 RAB5B OLFM4 BDKRB2 DDX60 MXRA5 TGM2 YWHAB SLC2A10 CCDC6 AP002414.1 FUT4 CYP7B1 IL1RN SUCLG2 SLFN11
PAFAH2 FNDC4 INSYN2B STAU1 DUSP10 SERPINA6 FAM110C MYL12B ATXN10 VCAM1 SAMD9L UGDH JOSD1 BPI CAPN2 LGALS2 KRTCAP3 DERL1 SPON1 RP11-680E19.2 ERLIN2 PTGR1 RP1-137F1.3 JRKL RP11-989E6.13
SLC39A8 GALNT12 GSKIP FAM3B MAGEB6 INPP1 BTN3A3 GULP1 GPX2 EPHX1 PARP12 SERPING1 MGST1 EPS8 PSMB9 TMEM139 ILDR1 IFNGR1 SLC39A11 LIPH ADH1C TMBIM1 OR7E102P PDLIM5 HGD
